Organism: Homo sapiens
Source: miEAA, miRTarBase mature

microRNAs (1):
- hsa-miR-335-5p

microRNA set: MUC5B
